GO term: vitamin B6 metabolic process
Species: Drosophila melanogaster
Database: Gene Ontology annotations
Description: The chemical reactions and pathways involving any of the vitamin B6 compounds: pyridoxal, pyridoxamine and pyridoxine and the active form, pyridoxal phosphate.
Identifier: GO:0042816
Synonyms: vitamin B6 metabolism
Parent terms: is a vitamin metabolic process; is a pyridine-containing compound metabolic process
Child terms with annotated genes: pyridoxine metabolic process (3); pyridoxal metabolic process (1); vitamin B6 biosynthetic process (4); pyridoxal 5'-phosphate metabolic process (4)
Aspect: biological process
Evidence codes: IBA biological aspect of ancestor; IEA electronic annotation; IMP mutant phenotype; ISS sequence or structural similarity

Genes annotated directly (4):
- sgll (sugarlethal): involved in, IMP PMID:24739647
- CG31473 (uncharacterized protein): involved in, IEA
- CG1983 (uncharacterized protein): involved in, ISS; IBA
- CG15343 (uncharacterized protein): involved in, IEA

Further genes annotated to more specific terms (2):
Pdxk AOX1
